Organism: Homo sapiens
Source: Enrichr library Rare Diseases AutoRIF ARCHS4 Predictions
Set type: genes associated with a disease
Resource: https://amp.pharm.mssm.edu/geneshot/

Genes (200):
GNG12, EPHB4, SDC1, ITGB6, GJB2, MICALL1, KIF1C, LYPD3, TMBIM1, CD109, OSMR, ITGA3, CAPN1, LAMB3, DAG1, AGRN, MYO1B, PLXNB2, TNS4, SHC1, TP63, ITGA2, FBLIM1, PKP3, AJUBA,
IRS1, TRIM29, TINAGL1, PTPRK, FSTL3, ZDHHC5, LAMC1, KRT15, BCL9L, WFDC5, TNFRSF10B, PLOD1, CNOT12, MMP14, KRT17, MMP10, MAP3K6, SDC4, PPL, SLC20A2, CTNNA1, CLTB, ITGA6, NFE2L1, PKP1,
HR, KRT5, DSG1, ACTN1, HDLBP, SEMA3F, ANXA8, COL17A1, CALML3, LGALS7, ZNF750, SACK1G, CAVIN1, AQP3, KLF5, MYOF, DSC3, S100A14, SLC12A4, GALNT2, LRRC8A, IFFO2, TNFRSF12A, CHPF2, FLNB,
MOGS, SH3BP4, SERPINB5, DDR1, SH3PXD2A, FERMT1, APP, BMP1, EXT2, LAMB2, CSTA, GJB3, PTK7, DSG3, KRT75, PNLIPRP3, CHPF, IRF6, S100A16, ANXA8L1, AMOTL1, PTHLH, GPC1, LAMB1, FN1,
RAB11FIP5, TACSTD2, LAMA5, MAP4, FGFBP1, CLCA2, FKBP10, CAPNS2, ALS2CL, FZD6, SLC39A7, EPAS1, SMTN, ADGRF4, PXDN, KIF13A, AHNAK2, GPR87, JUP, PHLDA3, GRHL3, DSP, MYO1C, LRP10, CERS3,
ADAM15, IL20RB, MRC2, TEAD3, CDH3, KRT16, DUOXA1, ITGB1, GPR107, DAB2IP, PLXNA1, JAG2, BCAR1, GJB5, KRT14, DSC1, GJB4, NECTIN1, EXT1, KRTDAP, GIPC1, ITGB5, TMEM184B, CLDN1, KIRREL1,
SERPINH1, KRT6A, PTPRF, SEC61A1, SNX33, COL16A1, DAPK3, LAMA3, EHD2, RARG, NDST1, PLCH2, RRBP1, MYH9, LAMC2, CEP170B, CTNND1, PERP, TMEM63B, FSCN1, LAD1, FAT2, ABCA12, NIBAN2, SACK1H,
SERPINB13, KRT6B, COL7A1, ITGB4, KLK5, GJB6, KPLCE, HTRA1, KCTD11, SERINC2, CDC42BPB, F3, CDC42EP1, EPHA2, ACTN4, TSPAN9, RHBDF1, SLC9A1, KLK7, SFN, CD151, MINK1, ERF, CPA4, EPS8L2

Gene list: ADULT syndrome
